# transferase activity, transferring one-carbon groups

Organism: Candida dubliniensis CD36
Source: Gene Ontology annotations
Aspect: molecular function
Evidence codes: IEA electronic annotation

Catalysis of the transfer of a one-carbon group from one compound (donor) to another (acceptor).

Genes annotated directly (1):
- CDC21 (thymidylate synthase): enables, IEA

Further genes annotated to more specific terms (53):
COQ3, DIM1, CD36_35075, RMT2, CD36_29640, SAM4, CD36_04650, CD36_85110, RSM22, CD36_17710, CD36_43570, CD36_09710, CD36_33800, NOP1, ARG3, CD36_53390, SET2, OPI3, CD36_29460, BUD23, CMT1, CD36_26940, CD36_29480, TRM9, CD36_23130,
CD36_35230, CD36_61240, HMT1, URA2, SPB1, CD36_17900, ADAEC, CD36_21630, ERG6, CD36_17440, CD36_08980, CD36_44200, CD36_83260, COQ5, CD36_19380, GCV1, CD36_62440, CD36_87310, RRP8, CD36_20840, CD36_25770, TRM1, CD36_53440, CD36_01080, CD36_04270,
CD36_28860, TRM2, CD36_70150

Identifier: GO:0016741
Parent terms: is a transferase activity
Child terms with annotated genes: methyltransferase activity (50); hydroxymethyl-, formyl- and related transferase activity (1); carboxyl- or carbamoyltransferase activity (2)
